Set: ankyloglossia
Species: Homo sapiens
Database: Harmonizome dataset HPO Gene-Disease Associations
Description: Short or anteriorly attached lingual frenulum, associated with limited mobility of the tongue. (Human Phenotype Ontology, HP_0010296)
Link: http://compbio.charite.de/hpoweb/showterm?id=HP:0010296
Set type: phenotype
Association: gene-phenotype associations by mapping disease genes to disease phenotypes
Measurement: association by data aggregation

Genes (10):
- BCR (BCR activator of RhoGEF and GTPase)
- BPNT2 (3'(2'), 5'-bisphosphate nucleotidase 2)
- COL7A1 (collagen type VII alpha 1 chain)
- CRKL (CRK like proto-oncogene, adaptor protein)
- FAM111A (FAM111 trypsin like peptidase A)
- FERMT1 (FERM domain containing kindlin 1)
- MAPK1 (mitogen-activated protein kinase 1)
- MMP1 (matrix metallopeptidase 1)
- ROR2 (ROR family WNT receptor 2)
- TBX22 (T-box transcription factor 22)
